# oxidoreductase activity, acting on paired donors, with oxidation of a pair of donors resulting in the reduction of molecular oxygen to two molecules of water

Organism: Candidozyma auris
Source: Gene Ontology annotations
Aspect: molecular function
Evidence codes: IEA electronic annotation

Catalysis of an oxidation-reduction (redox) reaction in which hydrogen or electrons are transferred from each of two donors, and molecular oxygen is reduced to two molecules of water.

Genes annotated directly: enables, IEA (4):
B9J08_002798 B9J08_003612 CJI97_002853 CJI97_003685

Further genes annotated to more specific terms (3):
- B9J08_000787
- B9J08_002536
- ERG3 (C-5 sterol desaturase)

Identifier: GO:0016717
Parent terms: is a oxidoreductase activity, acting on paired donors, with incorporation or reduction of molecular oxygen
Child terms with annotated genes: acyl-CoA desaturase activity (1); sphingolipid delta-4 desaturase activity (2); sterol desaturase activity (1)
